Organism: Pseudomonas aeruginosa PAO1
Source: Gene Ontology annotations
Aspect: biological process
Evidence codes: IDA direct assay; IMP mutant phenotype

Genes annotated directly (6):
- ampC: involved in, IDA PMID:8405939
- ampDh2 (protein AmpDh2): involved in, IDA PMID:23510438
- ampG (AmpG protein): involved in, IMP PMID:20713660
- ampDh3 (protein AmpDh3): involved in, IDA PMID:23510438
- PA4218 (transporter): involved in, IDA PMID:21192796
- ampD (N-acetyl-anhydromuranmyl-L-alanine amidase): involved in, IMP PMID:9835532

GO term: regulation of beta-lactamase activity
Any process that modulates the frequency, rate or extent of beta-lactamase activity, the hydrolysis of a beta-lactam to yield a substituted beta-amino acid.
Identifier: GO:0033252
Parent terms: is a regulation of hydrolase activity
